# PMC6162436 F1

Organism: Homo sapiens
Source: Enrichr library PFOCR Pathways 2023
Set type: genes read from a pathway figure of a published paper
Resource: https://pfocr.wikipathways.org/

Genes (19):
- AJUBA (ajuba LIM protein)
- CDH1 (cadherin 1)
- FRMD6 (FERM domain containing 6)
- LATS1 (large tumor suppressor kinase 1)
- LATS2 (large tumor suppressor kinase 2)
- MST1 (macrophage stimulating 1)
- NF2 (NF2, moesin-ezrin-radixin like (MERLIN) tumor suppressor)
- RASSF1 (Ras association domain family member 1)
- RASSF2 (Ras association domain family member 2)
- RASSF3 (Ras association domain family member 3)
- RASSF4 (Ras association domain family member 4)
- RASSF5 (Ras association domain family member 5)
- RASSF6 (Ras association domain family member 6)
- TAFAZZIN (tafazzin, phospholipid-lysophospholipid transacylase)
- TEAD1 (TEA domain transcription factor 1)
- TEAD2 (TEA domain transcription factor 2)
- TEAD3 (TEA domain transcription factor 3)
- TEAD4 (TEA domain transcription factor 4)
- WWC2 (WW and C2 domain containing 2)

Study: PMC6162436
